Transcription factor: SP1 (Sp1 transcription factor)
Species: Homo sapiens
Database: ChEA3 tissue library, osteoblast
Content: genes co-expressed with the factor in samples of this tissue

Co-expressed genes (300):
SPIN1, NSD3, NR2C2, ZKSCAN8, RBM33, TBC1D5, GTF2I, MIA3, BICRAL, BRD10, WDR35, EP300, UBN2, ZNF354C, ARHGAP32, TASOR, KRIT1, TNKS, KCTD3, INO80, CMTR2, SRGAP2, KMT2E, NCOA2, IFT172,
FYRD1, TUT4, ZC3H11A, DDX17, TJP1, ARHGEF12, SMAD4, RAPGEF2, ARNT, KIF27, UBE4A, ZNF236, ZFYVE9, PLEKHM3, PAN3, SMG1, KIRREL1, TRAPPC11, ZNF621, TMEM248, SCAF8, MKLN1, ZBTB14, SECISBP2, TTC28,
ECPAS, MON2, TAF1, C6orf89, KMT2C, PIKFYVE, ZXDC, SPG11, AHNAK, ZNF615, C5, ELK4, MARF1, ASH1L, PTPRG, TARBP1, NF1, SIK3, LRRC37A16P, ZNF510, SESTD1, HECTD1, AGO4, SNRK, MED13L,
TTBK2, DNAJC27, ZNF623, TEAD1, WDR27, NOTCH2, DCAF17, SKI, ZKSCAN1, NIPBL, MPDZ, USP24, RUFY3, SPATA6, ZNF75D, SF3B1, EPM2AIP1, NBPF1, FOXJ3, FAT4, ATXN7, ZNF33A, GLG1, MBTPS1, CDC42BPA,
RAB11FIP1P1, SETX, GABPA, TMEM43, TTC14, ULK2, CGGBP1, RALGAPA1, VPS13D, ETAA1, C2CD5, EPS15, ZFP62, TP53BP1, BPTF, ZBTB1, ZNF521, FAM193A, PDS5A, ZXDB, NKTR, SETD5, PPM1A, EGFR, KMT2A,
CREBZF, NSD1, UBR4, HPS4, PAXBP1, NCOR1, CASD1, PDGFRB, TMEM260, ARHGAP21, CACNA1C, AASDH, TOR1AIP1, REV1, BCLAF3, CDK13, RBM12B, TACC1, RALGAPB, ZNF780B, MRPS31P5, SLC38A2, SH3YL1, VPS36, HGSNAT,
POGZ, SNX19, SETDB1, XRN1, MIDEAS, WDFY3, LRCH3, ZBTB44, NAPEPLD, NBPF12, PCDHGB7, JMY, PEX1, ZBTB37, ZNF248, ANKFY1, USP34, ZNF655, ATG2B, BRAF, SAV1, KAT6A, ZYG11B, WDR11, FBXW2,
RBFOX2, CPLANE1, PFN1P2, ZNF441, KIDINS220, SFSWAP, ARHGAP5, MAP3K2, TCF12, STAG3, PRKAR1A, KANSL3, VDAC1P8, ICE1, FNBP4, INPP4A, TMX4, DIDO1, BTAF1, SUDS3, RNPC3, MSANTD2, HECTD4, MARCHF8, RBM5,
SNX21, ARID2, FGF14, RCOR3, CARF, SH3GL1P1, ZNF658, ZNF518A, SMCHD1, USP28, INO80D, ZNF558, PCF11, PIP4K2B, DENND4C, RBMS1, ZSCAN29, CBFA2T2, ZNF318, ASAP3, USP40, OFD1, ZNF224, LCA5, SOS1,
DOP1A, RNF139, BMS1P4, UBR5, SETBP1, LATS1, DSTYK, CEP68, BLTP1, RBL2, KIAA0232, MAF, ATF7IP, TEP1, MSL2, SAXO6, IFT140, ZBTB40, IRF2BP2, ANKRD13B, CEP164, JMJD1C, ZNF84, ADAM17, MLH3,
ARHGEF10, ZNF181, ZNF12, EIF4G3, UVSSA, SPTBN1, PUM1, PTPN13, WNK1, XPOT, PHC3, UBR2, LONP2, ZSCAN23, ADD3, NHLRC2, SLC23A2, MED12, GPBP1L1, WDR19, RNASEL, CROT, NPIPB4, IFT80, POMT1,
MARCKS, ZNF436, FBN1, MED13, HEATR6, TDRD3, ATP9A, RESF1, GOLM2, PEAK1, MED23, PLEC, GPATCH8, PSEN1, PIAS1, RAB30, NCOA1, TRIM2, UBXN2B, TMCC1, TBC1D14, PCMTD2, ARID1B, N4BP2, PHIP
